microRNA set: GO0031996 thioesterase binding
Species: Mus musculus
Database: miEAA, miRWalk GO mature

microRNAs (13):
- mmu-let-7b-5p
- mmu-miR-124-3p
- mmu-miR-133a-3p
- mmu-miR-146a-5p
- mmu-miR-15a-5p
- mmu-miR-1a-3p
- mmu-miR-301b-3p
- mmu-miR-340-5p
- mmu-miR-34b-5p
- mmu-miR-425-5p
- mmu-miR-541-5p
- mmu-miR-7b-5p
- mmu-miR-9-5p
